# rRNA methylation (GO:0031167)

Organism: Homo sapiens
Source: miEAA, GO Annotations indirect mature

microRNAs (183):
hsa-miR-16-5p, hsa-miR-3612, hsa-miR-4639-3p, hsa-miR-7110-5p, hsa-miR-3975, hsa-miR-7162-3p, hsa-miR-373-5p, hsa-miR-6813-3p, hsa-miR-124-3p, hsa-miR-6077, hsa-miR-558, hsa-miR-324-5p, hsa-miR-1245a, hsa-miR-6763-5p, hsa-miR-6507-3p, hsa-miR-369-3p, hsa-miR-1277-5p, hsa-miR-6516-5p, hsa-miR-212-5p, hsa-miR-4722-5p, hsa-miR-4733-3p, hsa-miR-1226-5p, hsa-miR-6769b-5p, hsa-miR-6883-5p, hsa-miR-5011-5p,
hsa-miR-93-3p, hsa-miR-371b-5p, hsa-miR-6777-3p, hsa-miR-20a-5p, hsa-miR-6758-3p, hsa-miR-26b-5p, hsa-miR-4286, hsa-miR-1343-5p, hsa-miR-6834-5p, hsa-miR-616-3p, hsa-miR-6752-5p, hsa-miR-15b-5p, hsa-miR-1260b, hsa-miR-6825-5p, hsa-miR-3670, hsa-miR-6857-5p, hsa-miR-4757-5p, hsa-miR-6513-3p, hsa-miR-3613-3p, hsa-miR-603, hsa-miR-8075, hsa-miR-1207-5p, hsa-miR-4450, hsa-miR-6778-3p, hsa-miR-655-5p,
hsa-miR-6835-5p, hsa-miR-4261, hsa-miR-3150a-3p, hsa-miR-4536-3p, hsa-miR-215-5p, hsa-miR-4768-3p, hsa-miR-450a-2-3p, hsa-miR-2467-3p, hsa-miR-6511a-5p, hsa-miR-190a-3p, hsa-miR-5692b, hsa-miR-1-3p, hsa-miR-210-3p, hsa-miR-153-5p, hsa-miR-181b-5p, hsa-miR-892c-5p, hsa-miR-6744-3p, hsa-miR-200a-3p, hsa-miR-6500-3p, hsa-miR-370-3p, hsa-miR-4257, hsa-miR-935, hsa-miR-2110, hsa-miR-4763-3p, hsa-miR-4728-5p,
hsa-miR-15a-5p, hsa-miR-377-5p, hsa-miR-188-3p, hsa-miR-3200-3p, hsa-miR-3158-3p, hsa-miR-7160-5p, hsa-miR-195-5p, hsa-miR-4523, hsa-miR-296-3p, hsa-miR-6766-5p, hsa-miR-383-5p, hsa-miR-5694, hsa-miR-4789-5p, hsa-miR-544b, hsa-miR-665, hsa-miR-219b-3p, hsa-miR-197-3p, hsa-miR-6504-3p, hsa-miR-873-5p, hsa-miR-6734-5p, hsa-miR-3941, hsa-miR-6756-5p, hsa-miR-6785-5p, hsa-miR-4423-3p, hsa-miR-1227-3p,
hsa-miR-4311, hsa-miR-3664-3p, hsa-miR-4438, hsa-miR-6842-5p, hsa-miR-4720-3p, hsa-miR-455-3p, hsa-miR-101-3p, hsa-miR-616-5p, hsa-miR-149-3p, hsa-miR-766-5p, hsa-miR-329-3p, hsa-miR-150-5p, hsa-miR-4487, hsa-miR-219a-1-3p, hsa-miR-6893-3p, hsa-miR-6499-3p, hsa-miR-374a-5p, hsa-miR-6803-5p, hsa-miR-506-5p, hsa-miR-330-5p, hsa-miR-7151-3p, hsa-miR-650, hsa-miR-7150, hsa-miR-608, hsa-miR-8485,
hsa-miR-192-5p, hsa-miR-6810-5p, hsa-miR-484, hsa-miR-4721, hsa-miR-3156-3p, hsa-miR-676-3p, hsa-miR-520h, hsa-miR-223-3p, hsa-miR-539-5p, hsa-miR-4651, hsa-miR-374b-5p, hsa-miR-1224-3p, hsa-miR-3174, hsa-miR-1910-3p, hsa-miR-92a-1-5p, hsa-miR-939-5p, hsa-miR-19b-3p, hsa-miR-651-3p, hsa-miR-6767-3p, hsa-miR-186-3p, hsa-miR-4796-3p, hsa-miR-19a-3p, hsa-miR-1827, hsa-miR-520g-3p, hsa-miR-571,
hsa-miR-2355-3p, hsa-miR-4695-5p, hsa-miR-410-3p, hsa-miR-3160-3p, hsa-miR-526b-5p, hsa-miR-550b-2-5p, hsa-miR-6751-5p, hsa-miR-3065-5p, hsa-miR-8079, hsa-miR-92a-2-5p, hsa-miR-6086, hsa-miR-302f, hsa-miR-4736, hsa-miR-1260a, hsa-miR-141-5p, hsa-miR-1247-3p, hsa-miR-141-3p, hsa-miR-2392, hsa-miR-5692c, hsa-miR-491-5p, hsa-miR-3175, hsa-miR-3910, hsa-miR-506-3p, hsa-miR-1265, hsa-miR-128-3p,
hsa-miR-3978, hsa-miR-6878-3p, hsa-miR-27a-5p, hsa-miR-6804-5p, hsa-miR-362-3p, hsa-miR-510-5p, hsa-miR-1226-3p, hsa-miR-7159-5p
